Organism: Mus musculus
Source: Enrichr library MGI Mammalian Phenotype 2017
Set type: genes associated with a phenotype

Genes (24):
Aurka, Aurkb, Brca1, Btrc, Bub1, Ccp110, Cdk5rap2, Cep63, Cpap, Eml1, Eya1, Fbxo5, Katnb1, Kif18a, Lats1, Magoh, Mcph1, Nusap1, Pcnt, Pkhd1, Plk1, Prickle1, Tubg1, Wdr62

Set: MP:0009760 abnormal mitotic spindle morphology
